Disease: Melanoma, Harding-Passey
Species: Homo sapiens
Database: DisGeNET, curated associations
UMLS: C0018598
Class: Neoplastic Process; Experimental Model of Disease

Associated genes (7):
- BRAF (B-Raf proto-oncogene, serine/threonine kinase): score 0.30; CTD; 2 papers
- CALR (calreticulin): score 0.30; CTD; 1 papers
- IFNB1 (interferon beta 1): score 0.30; CTD; 1 papers
- PTEN (phosphatase and tensin homolog): score 0.30; CTD; 1 papers
- PXN (paxillin): score 0.30; CTD; 1 papers
- KDM1A (lysine demethylase 1A): score 0.30; CTD; 1 papers
- KDM4C (lysine demethylase 4C): score 0.30; CTD; 1 papers
